monocyte differentiation
Sus scrofa, Gene Ontology annotations

The process in which a relatively unspecialized myeloid precursor cell acquires the specialized features of a monocyte.

Identifier: GO:0030224
Synonyms: monocyte cell differentiation
Parent terms: is a myeloid leukocyte differentiation; is a mononuclear cell differentiation
Aspect: biological process
Evidence codes: IBA biological aspect of ancestor; IEA electronic annotation; ISS sequence or structural similarity

Genes annotated directly (2):
- PIR (pirin): involved in, IBA
- VEGFA (vascular endothelial growth factor A): involved in, IEA; ISS

Genes annotated directly: involved in, IEA (4):
- IL31RA (interleukin 31 receptor A)
- MYH9 (myosin heavy chain 9)
- RXRA (retinoid X receptor alpha)
- THOC5 (THO complex subunit 5)
